# peripheral ganglion

Organism: Homo sapiens
Source: Harmonizome dataset TISSUES Curated Tissue Protein Expression Evidence Scores
Set type: tissue
Association: protein-tissue associations by integrating evidence from manual literature curation
Measurement: association by literature curation

Genes (14):
ABCG4, ASIC1, CLU, KAZN, NCS1, PIEZO2, RANBP9, SCN10A, SCN11A, SCN9A, SLC12A1, STXBP6, TMEM222, TRPV1
